Organism: Homo sapiens
Source: Harmonizome dataset HMDB Metabolites of Enzymes
Set type: metabolite
Association: protein-metabolite associations by manual literature curation
Measurement: association by literature curation

Genes (34):
APOA1 APOA4 APOA5 APOB APOC3 APOE CD36 CEL CES1 CETP CPT1A CPT1B CPT2 DGAT1 DGAT2 LIPA LIPC LIPE LIPF LIPG LPL MGLL MOGAT1 MOGAT2 MOGAT3
MTTP P4HB PLB1 PNLIP PNLIPRP1 PNLIPRP2 PNPLA3 PNPLA4 SLC27A1

Gene list: TG(20:2n6/22:2(13Z,16Z)/18:4(6Z,9Z,12Z,15Z))
Link: http://www.hmdb.ca/metabolites/HMDB53531
